# AAGUCAC

Organism: Mus musculus
Source: miEAA, miRBase Seed family mature

microRNAs (1):
mmu-miR-224-5p
